Organism: Homo sapiens
Source: Enrichr library Rummagene signatures
Set type: gene sets mined from supplementary tables of open-access papers
Resource: https://rummagene.com/

Labelled up (714):
ABCA13, ABCB5, ABCC3, ACOD1, ACOT12, ACTG2, ADAM12, ADAM33, ADAMTS3, ADGB, ADH4, ADM, AEBP1, AFP, AGR3, AGTR1, AGXT, AKAP14, AKR1D1, ALDH1A3, ALDH3A1, ALPK2, ANKRD60, ANKRD66, ANKUB1,
ANXA1, ANXA2, ANXA2P2, AOX1, APELA, APOBEC4, AQP5, AQP9, AREG, ARL14EPL, ARL9, ARSJ, ASPN, ATP5MG, ATP5MGL, ATP6V1G3, AVIL, BANF2, BARHL2, BARX1, BDKRB2, BECN2, BMP5, C1R, C1RL,
C1S, C4BPA, CA3, CA6, CA9, CABP2, CALHM6, CAMP, CAPN6, CAPSL, CASP4, CASP5, CATSPERB, CCDC182, CCDC33, CCDC8, CCKAR, CCL11, CCL13, CCL15, CCL18, CCL2, CCL20, CCL23, CCL3,
CCL3L1, CCL3L3, CCL7, CCL8, CCN4, CCR2, CCR4, CCR8, CD163, CD2, CD248, CD300E, CD3D, CD3E, CD3G, CD48, CD70, CD8B, CD8B2, CDHR4, CELSR1, CER1, CFAP100, CFAP107, CFAP161,
CFAP299, CFAP45, CFAP57, CFAP73, CFAP77, CFAP95, CGA, CHI3L1, CHODL, CHRNA1, CHRNA9, CIBAR2, CISH, CLCF1, CLEC12A, CLEC18A, CLEC18B, CLEC18C, CLEC5A, CLIC1, CLRN1, CMKLR2, CNGA2, CNGA3, CNPY1,
COL1A1, COL1A2, COL2A1, COL3A1, COL4A1, COL4A2, COL5A1, COL5A2, COL6A2, COL6A3, COL8A1, COMP, CPA1, CPA4, CPA6, CPXCR1, CR1, CR1L, CRABP1, CSF2, CSN1S1, CSN3, CSTA, CTAGE1, CTAGE15,
CTAGE4, CTAGE6, CTAGE8, CTAGE9, CTHRC1, CWH43, CXCL10, CXCL11, CXCL13, CXCL5, CXCL6, CXCL9, CXCR3, CXCR6, CYLC1, CYP27B1, CYP4F22, DAZ1, DAZ2, DAZ3, DAZ4, DAZL, DBX1, DCAF8L1, DCAF8L2,
DDIT4L, DEFA5, DEPDC1, DES, DKK1, DLK1, DMBX1, DMP1, DMRT1, DMRTA2, DNAAF6, DNAH11, DNAH3, DNAI3, DPEP1, DPP4, DPPA4, DPT, DPYD, DRC1, DSG2, DYNLT4, DYNLT5, E2F7, EBF2,
EBF3, EDDM3A, EDDM3B, EEF1AKMT3, EFEMP2, EIF3C, EIF3CL, ELF5, EMP3, EN1, EN2, ENTHD1, EOMES, EPYC, EREG, ERP27, ESM1, ESPNL, EVC2, EXOC3L2, EYA4, F13A1, F2RL2, F8A1, F8A2,
F8A3, FABP5, FABP5P3, FAM156A, FAM156B, FAM20A, FAM216B, FAM81B, FASLG, FBP2, FBXO17, FBXO39, FCAMR, FCGBP, FCGR2A, FCGR2B, FCGR2C, FEZF1, FGF19, FGF3, FGF7, FLNC, FMO1, FMOD, FNDC1,
FNDC11, FNDC7, FOXA1, FOXA2, FOXB1, FOXJ1, FSTL1, G0S2, GABRR1, GAL, GALNT3, GALNT5, GATA3, GBP1, GBP2, GBP3, GBP5, GCGR, GDF15, GDF3, GJB2, GLI1, GOLT1A, GPR141, GPR174,
GPR31, GPR65, GPR82, GPRC5A, GPX8, GREP1, GSX2, GUCA2A, GZMA, GZMK, H1-3, H1-5, H1-8, H2AB1, H2AB2, H2AB3, H2AC12, H2AC18, H2AC19, H2AC4, H2AC7, H2AC8, H2BC13, H2BC5, H3C13,
H3C14, H3C15, HAMP, HAND2, HBA1, HBA2, HCAR2, HCAR3, HCRT, HDC, HES2, HGD, HLA-DQA1, HLA-DQA2, HLA-DRA, HMGA2, HMX3, HOATZ, HOXA1, HOXA10, HOXA11, HOXA2, HOXA3, HOXA4, HOXA5,
HOXA6, HOXA7, HOXA9, HOXB1, HOXB13, HOXB2, HOXB3, HOXB4, HOXB5, HOXB6, HOXB7, HOXB8, HOXB9, HOXC10, HOXC11, HOXC12, HOXC13, HOXC5, HOXC6, HOXC8, HOXC9, HOXD10, HOXD11, HOXD12, HOXD13,
HOXD9, HP, HPR, HS3ST3B1, HTRA3, HTRA4, IBSP, ICOS, IDO1, IFI30, IFNB1, IFNG, IGF2BP1, IGF2BP2, IGF2BP3, IGFBP2, IGFBP3, IL13RA2, IL1R2, IL2, IL21, IL22RA2, IL2RA, IL2RB, IL31RA,
IL36B, IL4I1, IL5RA, IL6, ISL2, ITGB3, ITGBL1, ITIH1, ITK, ITLN1, ITLN2, JHY, KCNJ15, KDELR3, KERA, KIAA0040, KISS1, KISS1R, KLF14, KPNA7, KRT32, KRT75, KRT80, KRTAP13-2, KRTAP13-4,
LBX1, LDLRAD2, LGALS3, LGALS9, LGALS9B, LGALS9C, LGR6, LHX8, LIF, LILRA5, LIN28B, LIPN, LOX, LOXL1, LOXL4, LRRC15, LRRIQ1, LSP1, LTF, LUM, LYZ, LYZL1, LYZL2, MAB21L2, MACC1,
MAGEB1, MAGEB2, MAGEB4, MAGEC2, MAP3K19, MAP3K7CL, MARCO, MCEMP1, MCOLN3, MCUB, MEDAG, MEIKIN, MEOX1, MEOX2, MET, METTL1, MFAP2, MFAP5, MIA, MIA2, MMP1, MMP11, MMP12, MMP13, MMP14,
MMP19, MMP7, MMP8, MMP9, MOXD1, MS4A6A, MS4A6E, MSR1, MUC3A, MUC3B, MYBPH, MYO1G, MYO3A, NAMPT, NHLH1, NKX2-1, NKX2-5, NKX3-2, NNMT, NOS2, NOX4, NPNT, NPPB, NRK, NSUN7,
NTF4, NTRK1, NTS, NUP62CL, OASL, OBP2A, OBP2B, OCIAD2, OCSTAMP, ODAM, OLIG3, OR2A5, OR2J1, OR2J2, OR2J3, OR4C6, OR4F16, OR4F21, OR4F29, OR4F3, OR51B6, OR51E1, OR9K2, ORM1, ORM2,
OSR2, OTOR, OTOS, OTP, OTX1, P2RY10, PAX2, PAX3, PCOLCE, PDCD1LG2, PDLIM1, PDLIM4, PDPN, PGK2, PHLDA2, PHOX2B, PINLYP, PITX1, PITX2, PKIB, PLA2G2A, PLA2G5, PLAC8, PLAU, PLAUR,
PLEK2, PLEKHN1, PLEKHS1, PLP2, PODNL1, POSTN, POU2F3, PRDM13, PRF1, PRG4, PRR33, PRRX2, PSORS1C2, PTPN22, PTPN7, PTX3, RAB34, RAB42, RARRES1, RARRES2, RASEF, RASSF9, RBP1, RDH10, REG1A,
REG1B, RETN, RFPL1, RFPL2, RFPL3, RFPL4A, RFPL4AL1, RGS13, RGS22, RHAG, RHBG, RHOD, RIPPLY3, RNASE2, RNASE3, ROPN1L, RSPH4A, RTL3, RTP3, S100A11, S100A4, S100A8, S100A9, SAA1, SAA2,
SAA4, SBK2, SCGB2A1, SCGB2A2, SCN4A, SCNN1B, SCNN1G, SDC1, SEC61G, SECTM1, SERPINA1, SERPINA3, SERPINA5, SERPINB2, SERPINB7, SERPINE1, SERPING1, SERPINH1, SFRP4, SH2D2A, SH2D4A, SHOX2, SIM1, SIRPB1, SIRPG,
SIT1, SIX6, SLAMF1, SLAMF9, SLC15A1, SLC17A1, SLC47A1, SLC47A2, SLC7A3, SLN, SNTN, SOCS1, SOCS2, SOCS3, SOD2, SP8, SPAG17, SPAG4, SPOCD1, SPON2, SPP1, SPP2, SRPX2, SRY, SSX1,
SSX2, SSX2B, SSX3, SSX4, SSX4B, SSX5, SSX6P, SSX7, SSX8P, SSX9P, STAC, STAP1, STC1, STEAP1, STEAP1B, STEAP3, STMND1, STOML3, SULT1E1, TAAR1, TAFA3, TAGLN2, TBX1, TBX20, TCF23,
TDO2, TEKT1, TEX26, TFAP2B, TFPI2, TGFBI, TGM5, TGM7, THBS1, TIMP1, TMEM114, TMEM190, TMEM207, TMEM212, TMEM270, TMEM61, TMEM71, TMPRSS7, TNFAIP6, TNFRSF11B, TNFRSF12A, TNFSF11, TNFSF14, TNMD, TNNI1,
TP63, TRAT1, TREM1, TREML2, TRPM8, TSTD1, TUBA1C, TULP1, TWIST1, TXLNB, TYMP, UBASH3A, UCN2, UGT2B10, UGT2B11, UGT2B15, UGT2B17, UGT2B28, UGT2B4, UGT2B7, ULBP1, ULBP2, ULBP3, UNCX, USP29,
VASN, VAV3, VDR, VEGFA, VGLL2, WDR38, WDR72, WNT16, WT1, XCL1, XCL2, ZAR1, ZMYND10, ZNF474

Set: PMC6756894-aging-11-102205-s003.xlsx-up-DEGs 754 In TCGA-Dataset S1
Study: PMC6756894
